Organism: Homo sapiens
Source: Harmonizome dataset ChEA Transcription Factor Targets (part 1 of 3)
Set type: transcription factor
Association: target gene-transcription factor associations from low-throughput or high-throughput transcription factor functional studies
Measurement: association by data aggregation

Genes (7081):
A2M, AADAT, AAK1, AAR2, AARS1, AARS2, AATF, ABCA17P, ABCA2, ABCA3, ABCA7, ABCB10, ABCB6, ABCB8, ABCB9, ABCC1, ABCC10, ABCC4, ABCC5, ABCF2, ABCG1, ABHD12B, ABHD15, ABHD17A, ABHD2,
ABHD3, ABHD4, ABHD5, ABHD6, ABI1, ABI3, ABITRAM, ABL2, ABLIM1, ABLIM2, ABLIM3, ABO, ABR, ABRA, ABRACL, ABRAXAS1, ABTB2, ABTB3, ACAA1, ACAD8, ACAD9, ACADM, ACADSB, ACAP1, ACAP2,
ACAP3, ACAT2, ACBD3, ACBD4, ACBD6, ACCS, ACE2, ACER2, ACER3, ACIN1, ACKR3, ACOD1, ACOT11, ACOT13, ACOT7, ACOX1, ACOX2, ACOX3, ACP1, ACP3, ACP5, ACSBG1, ACSF3, ACSL1, ACSL3,
ACSL5, ACSM6, ACSS1, ACTB, ACTL6A, ACTL7B, ACTN1, ACTR1A, ACTR2, ACTR3, ACTR5, ACTR6, ACVR2A, ACVR2B, ACY1, ACY3, ADA2, ADAM11, ADAM15, ADAM1B, ADAM23, ADAM24P, ADAM30, ADAM8, ADAMTS1,
ADAMTS10, ADAMTS12, ADAMTS14, ADAMTS16, ADAMTS19, ADAMTSL2, ADAP1, ADARB1, ADARB2, ADAT1, ADAT2, ADAT3, ADCK2, ADCK5, ADCY1, ADCY2, ADCY3, ADCY4, ADCY6, ADCY7, ADD1, ADD3, ADGRD1, ADGRE1, ADGRE2,
ADGRE4P, ADGRE5, ADGRF3, ADGRG1, ADGRG3, ADGRG5, ADGRG7, ADGRL1, ADGRL2, ADI1, ADIPOQ, ADIPOR1, ADIPOR2, ADK, ADM, ADNP, ADNP2, ADO, ADORA2A, ADORA2B, ADORA3, ADPGK, ADPRHL1, ADPRM, ADPRS,
ADRA2A, ADRA2B, ADRB1, ADRB2, AEBP1, AEBP2, AEN, AFAP1, AFF1, AFF4, AFG3L1P, AFTPH, AGAP1, AGAP2, AGAP7P, AGBL5, AGFG1, AGFG2, AGK, AGL, AGO3, AGPAT3, AGPAT5, AGPS, AGR2,
AGR3, AGRN, AGRP, AGTR1, AGTRAP, AHCYL2, AHDC1, AHR, AHRR, AHSA2P, AIFM2, AIP, AIRIM, AIRN, AK1, AK3, AK7, AK8, AKAP1, AKAP13, AKAP5, AKAP7, AKAP8, AKAP8L, AKIRIN2,
AKR1A1, AKR1B1, AKR7A2, AKT1S1, AKT2, AKTIP, ALAD, ALDH16A1, ALDH1L1, ALDH2, ALDH3B1, ALDH9A1, ALDOA, ALDOC, ALG13, ALG3, ALG6, ALG8, ALKAL1, ALKBH2, ALKBH3, ALKBH8, ALOX5, ALOX5AP, ALPK2,
ALPK3, ALYREF, AMBRA1, AMD1, AMDHD1, AMDHD2, AMER2, AMH, AMHR2, AMIGO3, AMZ2, ANAPC11, ANAPC13, ANAPC16, ANAPC2, ANAPC5, ANG, ANGPT1, ANGPTL2, ANGPTL4, ANK1, ANK2, ANK3, ANKAR, ANKEF1,
ANKFY1, ANKH, ANKIB1, ANKLE2, ANKMY1, ANKRD10, ANKRD11, ANKRD12, ANKRD13A, ANKRD13B, ANKRD13D, ANKRD16, ANKRD19P, ANKRD23, ANKRD26, ANKRD27, ANKRD29, ANKRD35, ANKRD40, ANKRD44, ANKRD45, ANKRD46, ANKRD50, ANKRD52, ANKRD54,
ANKRD55, ANKRD61, ANKRD63, ANKRD9, ANKS3, ANKS6, ANKZF1, ANO10, ANO4, ANO6, ANO8, ANP32B, ANP32E, ANTKMT, ANTXR1, ANXA1, ANXA3, ANXA4, ANXA5, ANXA6, ANXA7, ANXA9, AOAH, AOC3, AOPEP,
AP1G1, AP1M1, AP2A1, AP2A2, AP2M1, AP2S1, AP3B1, AP3M2, AP3S1, AP4B1, AP4M1, AP5B1, AP5S1, AP5Z1, APBA2, APBB1, APBB2, APBB3, APC, APEH, APH1A, API5, APLN, APLP2, APMAP,
APOBEC2, APOBEC3B, APOBEC3C, APOBR, APOC2, APOE, APOL2, APOL4, APOL6, APOLD1, APOOL, AQP11, AQP2, AQP3, AQP9, ARAF, ARAP1, ARAP3, ARCN1, ARF3, ARF5, ARF6, ARFGAP1, ARFGAP2, ARFGEF2,
ARFIP1, ARFRP1, ARHGAP1, ARHGAP12, ARHGAP15, ARHGAP17, ARHGAP18, ARHGAP22, ARHGAP24, ARHGAP27, ARHGAP28, ARHGAP29, ARHGAP30, ARHGAP35, ARHGAP39, ARHGAP4, ARHGAP45, ARHGAP6, ARHGAP9, ARHGDIA, ARHGDIB, ARHGEF1, ARHGEF10, ARHGEF10L, ARHGEF11,
ARHGEF12, ARHGEF17, ARHGEF18, ARHGEF2, ARHGEF3, ARHGEF39, ARHGEF4, ARHGEF7, ARID1A, ARID1B, ARID2, ARID3A, ARID3B, ARID4A, ARID5A, ARID5B, ARK2N, ARL16, ARL2BP, ARL4A, ARL4C, ARL5A, ARL6, ARL6IP4, ARL6IP5,
ARL6IP6, ARL8B, ARMC10, ARMC12, ARMC2, ARMC3, ARMC5, ARMC7, ARMC9, ARMH1, ARMH3, ARNT, ARNT2, ARPC2, ARPC3, ARPC5, ARPC5L, ARPP19, ARPP21, ARRB1, ARRB2, ARRDC2, ARRDC3, ARRDC5, ARSA,
ARSG, ART3, ART4, ARTN, ASAP1, ASAP2, ASB1, ASB10, ASB11, ASB13, ASB5, ASB6, ASCL1, ASCL2, ASCL4, ASF1A, ASGR1, ASGR2, ASIC1, ASIC2, ASIC4, ASIP, ASNS, ASNSD1, ASPH,
ASPHD2, ASPM, ASPRV1, ASS1, ASXL1, ASXL2, ATAD2, ATAD2B, ATAD3A, ATAD5, ATF1, ATF2, ATF4, ATF6, ATF7IP, ATF7IP2, ATG10, ATG101, ATG12, ATG13, ATG16L1, ATG16L2, ATG2B, ATG3, ATG4C,
ATG4D, ATG5, ATG7, ATG9B, ATIC, ATL1, ATL2, ATL3, ATM, ATMIN, ATN1, ATOH8, ATOX1, ATP10A, ATP10D, ATP11B, ATP11C, ATP12A, ATP13A2, ATP13A3, ATP13A4, ATP1A1, ATP1A1-AS1, ATP1B1, ATP2A2,
ATP2A3, ATP2B1, ATP2B2, ATP2B4, ATP5F1A, ATP5F1B, ATP5F1C, ATP5F1D, ATP5F1E, ATP5MC1, ATP5MC2, ATP5MK, ATP5PB, ATP5PD, ATP5PO, ATP6AP2, ATP6V0A1, ATP6V0A2, ATP6V0A4, ATP6V0B, ATP6V0C, ATP6V0D1, ATP6V0D2, ATP6V0E2, ATP6V1E1,
ATP6V1H, ATP8A2, ATP9B, ATPAF1, ATRN, ATRNL1, ATXN1, ATXN10, ATXN1L, ATXN2, ATXN2L, ATXN7, ATXN7L1, ATXN7L2, AUH, AUNIP, AUP1, AUTS2, AVL9, AVP, AVPI1, AVPR2, AXIN2, AXL, AZGP1,
AZI2, AZIN1, AZIN2, B3GALNT2, B3GALT1, B3GALT2, B3GALT5, B3GALT6, B3GAT3, B3GLCT, B3GNT1, B3GNT2, B3GNT6, B3GNT7, B4GALNT2, B4GALNT4, B4GALT1, B4GALT3, B4GALT7, B9D1, B9D2, BAALC, BABAM2, BACC1, BACH1,
BACH2, BAD, BAGE, BAGE2, BAGE3, BAHCC1, BAIAP2, BAIAP3, BAK1, BAMBI, BANF2, BANK1, BANP, BATF, BAX, BAZ1B, BBC3, BBS2, BCAM, BCAN, BCAR1, BCAS1, BCAT1, BCDIN3D, BCKDHA,
BCKDHB, BCKDK, BCL11A, BCL2L1, BCL2L11, BCL3, BCL6, BCL7C, BCL9, BCL9L, BCLAF1, BCO1, BCOR, BCR, BCS1L, BDNF, BEGAIN, BEND4, BEND6, BET1L, BFAR, BFSP1, BGLAP, BHLHA15, BHLHA9,
BHLHE40, BHLHE41, BICD2, BICDL1, BICRA, BICRAL, BID, BIN2, BIN3, BIRC2, BIRC3, BIRC5, BIVM, BKGD, BLCAP, BLM, BLOC1S4, BLOC1S5, BLTP1, BLTP2, BLVRA, BLZF1, BMAL1, BMERB1, BMF,
BMP1, BMP2K, BMP4, BMP8A, BMP8B, BMPR2, BMS1, BMS1P4, BNC1, BNC2, BNIP2, BNIP3, BOD1, BOD1L1, BOK, BOLA1, BOLA2, BORCS5, BPGM, BPHL, BPI, BPIFB4, BPTF, BRAF, BRAP,
BRCA1, BRD2, BRD9, BRF1, BRI3BP, BRINP1, BRIP1, BRIX1, BRMS1, BRMS1L, BRPF1, BRPF3, BRWD1, BSN, BST1, BTAF1, BTBD19, BTBD9, BTD, BTG2, BTG4, BTNL9, BTRC, BUB1, BUB1B,
BUB3, BUD13, BUD31, BZW1, BZW2, C10orf55, C10orf71, C10orf90, C11orf24, C11orf42, C11ORF48, C12orf43, C12orf57, C12orf76, C16orf54, C17orf100, C17orf75, C18ORF21, C18orf32, C19orf12, C19orf38, C19orf44, C19orf47, C19orf53, C19orf67,
C19orf81, C1GALT1, C1orf105, C1orf115, C1orf116, C1orf159, C1orf162, C1orf174, C1orf220, C1orf52, C1orf53, C1orf54, C1QB, C1QTNF8, C1QTNF9, C1RL, C20orf144, C20orf202, C21orf91, C2CD2, C2CD4A, C2CD4B, C2CD5, C2orf42, C2orf68,
C3, C3AR1, C3orf38, C3orf52, C4A, C4orf36, C5AR1, C5AR2, C5orf22, C5orf58, C6orf47, C6orf62, C8G, C8orf58, C8orf82, C9, C9orf72, CA3, CA5A, CA5B, CA7, CA9, CAAP1, CAB39, CABCOCO1,
CABIN1, CABLES2, CABP1, CACNA1C, CACNA1H, CACNA1I, CACNA2D3, CACNA2D4, CACNB2, CACNG1, CACTIN, CACUL1, CADM4, CAGE1, CALB2, CALCOCO1, CALCOCO2, CALHM1, CALHM2, CALHM3, CALHM6, CALM1, CALM2, CALM3, CALML3,
CALML5, CALR, CALR3, CALU, CALY, CAMK1D, CAMK1G, CAMK2A, CAMK2B, CAMK2D, CAMK2G, CAMKMT, CAMLG, CAMSAP2, CAND1, CANT1, CAP1, CAP2, CAPG, CAPN1, CAPN10, CAPN11, CAPN14, CAPN6, CAPN7,
CAPNS1, CAPRIN1, CAPRIN2, CAPZA2, CARD10, CARD11, CARD19, CARINH, CARM1, CARMIL1, CARMIL2, CARNMT1, CARS1, CARS2, CASC3, CASKIN2, CASP2, CASP3, CASP6, CASP8, CASP8AP2, CASP9, CASS4, CAT, CATIP,
CATSPER1, CATSPERD, CATSPERZ, CAVIN2, CBARP, CBFA2T3, CBLL1, CBX1, CBX2, CBX3, CBX4, CBX8, CBY1, CBY3, CC2D1B, CC2D2B, CCAR1, CCAR2, CCDC102A, CCDC112, CCDC117, CCDC12, CCDC121, CCDC122, CCDC124,
CCDC134, CCDC138, CCDC142, CCDC148, CCDC15, CCDC157, CCDC159, CCDC163, CCDC167, CCDC169, CCDC170, CCDC171, CCDC183, CCDC186, CCDC191, CCDC28A, CCDC30, CCDC32, CCDC33, CCDC34, CCDC38, CCDC40, CCDC47, CCDC50, CCDC54,
CCDC57, CCDC59, CCDC6, CCDC62, CCDC63, CCDC83, CCDC88A, CCDC88C, CCDC9, CCDC91, CCDC92, CCDC97, CCDC9B, CCIN, CCL1, CCL17, CCL2, CCL3, CCL7, CCM2, CCN2, CCN4, CCNC, CCND2, CCND3,
CCNI, CCNL1, CCNQ, CCNT1, CCNT2, CCNY, CCP110, CCPG1, CCR10, CCR2, CCR6, CCR7, CCR8, CCS, CCT2, CCT3, CCT7, CD14, CD151, CD163L1, CD164, CD180, CD19, CD1A, CD1B,
CD1D, CD244, CD276, CD28, CD300A, CD300C, CD300LD-AS1, CD300LF, CD300LG, CD34, CD37, CD38, CD3D, CD3E, CD44, CD47, CD48, CD5, CD53, CD55, CD58, CD5L, CD63, CD68, CD69,
CD7, CD72, CD81, CD82, CD84, CD86, CD9, CD96, CD99, CDADC1, CDAN1, CDC14A, CDC14B, CDC16, CDC25A, CDC25B, CDC26, CDC37, CDC37L1, CDC42, CDC42BPB, CDC42EP1, CDC42EP3, CDC42EP4, CDC42SE1,
CDC42SE2, CDC6, CDCA5, CDCA7, CDCA8, CDCP1, CDCP2, CDH10, CDH12, CDH16, CDH22, CDH23, CDH5, CDH7, CDHR1, CDHR4, CDIP1, CDK13, CDK14, CDK19, CDK2AP1, CDK4, CDK5RAP3, CDK9, CDKN1B,
CDKN2AIP, CDKN2D, CDPF1, CDR2, CDR2L, CDS2, CDT1, CDY1, CDYL, CEACAM16, CEBPA, CEBPD, CEBPE, CEBPZ, CELA1, CELA3A, CELF1, CELF2, CELF4, CELF5, CELF6, CELSR1, CELSR3, CEMIP2, CENATAC,
CENPF, CENPO, CENPP, CENPQ, CENPT, CENPU, CENPW, CEP131, CEP135, CEP170, CEP19, CEP192, CEP250, CEP290, CEP295, CEP350, CEP43, CEP44, CEP57L1, CEP63, CEP68, CEP70, CEP83, CEP85, CERS2,
CERS4, CERS6, CERT1, CES2, CFAP100, CFAP20, CFAP221, CFAP298, CFAP300, CFAP410, CFAP418, CFAP43, CFAP45, CFAP61, CFAP97D1, CFC1, CFD, CFL1, CFL2, CFLAR, CGAS, CHAC1, CHAF1A, CHCHD1, CHCHD2,
CHCHD3, CHCHD4, CHCHD6, CHD2, CHD3, CHD4, CHD6, CHD7, CHD8, CHD9, CHDH, CHFR, CHGB, CHI3L2, CHIC2, CHID1, CHIT1, CHKA, CHLSN, CHM, CHMP2B, CHMP4B, CHMP7, CHN2, CHP1,
CHPF, CHPF2, CHRAC1, CHRD, CHRM3, CHRNA1, CHRNA9, CHRNE, CHST1, CHST11, CHST12, CHST13, CHST5, CHST6, CHST8, CHTF8, CHUK, CIAO1, CIAO2A, CIAO2B, CIAPIN1, CIB3, CIC, CIDEB, CILK1,
CIMAP1A, CIMAP1D, CIMIP1, CINP, CIPC, CIRBP, CISD2, CISD3, CISH, CITED2, CITED4, CIZ1, CKAP2, CKAP4, CKAP5, CKB, CKLF, CKS2, CLASP1, CLASP2, CLBA1, CLCA1, CLCC1, CLCN3, CLCN4,
CLCN5, CLCN6, CLDN10, CLDN12, CLDN14, CLDN22, CLDN23, CLDN3, CLDN9, CLDND1, CLDND2, CLEC11A, CLEC12A, CLEC16A, CLEC18B, CLEC1A, CLEC2B, CLEC3B, CLEC4D, CLEC4G, CLEC6A, CLIC1, CLIC3, CLIC4, CLINT1,
CLIP1, CLK1, CLK3, CLK4, CLMB, CLMN, CLN5, CLPB, CLPTM1L, CLSTN3, CLTB, CLTC, CLU, CLUHP3, CLVS1, CLYBL, CMAHP, CMBL, CMIP, CMKLR1, CMPK1, CMTM7, CMTR1, CMTR2, CNBP,
CNDP2, CNEP1R1, CNIH1, CNKSR2, CNKSR3, CNN2, CNNM2, CNNM3, CNOT11, CNOT2, CNOT4, CNOT6, CNOT8, CNPY2, CNPY3, CNR2, CNTLN, CNTNAP1, CNTNAP2, COA5, COA6, COA8, COBL, COG2, COG3,
COG6, COG7, COL18A1, COL22A1, COL23A1, COL24A1, COL25A1, COL4A2, COL5A1, COL6A1, COL6A2, COL6A3, COL6A4P1, COL6A4P2, COL9A2, COLEC11, COLEC12, COLQ, COMMD1, COMMD10, COMMD3, COMMD7, COMMD9, COMT, COPB1,
COPE, COPG1, COPS4, COPS7A, COPS7B, COPS8, COPZ1, COQ10A, COQ2, COQ4, COQ7, COQ8A, COQ8B, CORO1A, CORO1C, CORO6, CORO7, COTL1, COX14, COX18, COX19, COX20, COX4I1, COX5A, COX6C,
COX7C, CPA3, CPA5, CPAMD8, CPAP, CPB1, CPEB2, CPEB4, CPED1, CPLX1, CPLX2, CPN2, CPNE2, CPNE4, CPNE7, CPQ, CPSF3, CPSF6, CPSF7, CPT1A, CPXM2, CPZ, CRACR2A, CRADD, CRB2,
CREB3, CREB3L1, CREB3L3, CREBBP, CREBZF, CREG1, CREG2, CRELD2, CREM, CRHBP, CRHR1, CRIP2, CRIPT, CRIPTO, CRK, CRLF1, CRLF2, CRLF3, CRMP1, CRNKL1, CROCC, CROCCP3, CRTAC1, CRY1, CRY2,
CRYAA, CRYBA4, CRYBB3, CRYBG3, CRYGD, CRYGS, CRYL1, CS, CSAD, CSDC2, CSDE1, CSE1L, CSF1, CSF2, CSF2RA, CSF2RB, CSGALNACT1, CSK, CSNK1D, CSNK1G2, CSNK2B, CSPG4, CSPG5, CSPP1, CSRNP1,
CSRP1, CST3, CST4, CSTA, CSTF2T, CTBP1, CTBP1-DT, CTBP2, CTDP1, CTDSP1, CTF1, CTH, CTIF, CTNNA1, CTNNA3, CTNNB1, CTNNBIP1, CTNNBL1, CTNND1, CTNND2, CTR9, CTSA, CTSD, CTSE, CTSL,
CTSL3P, CTTN, CTTNBP2, CTU1, CTU2, CTXN1, CUBN, CUEDC1, CUL4A, CUL9, CUTA, CX3CR1, CXCL12, CXCL9, CXorf38, CXorf65, CXXC1, CXXC5, CYB561D1, CYB561D2, CYB5B, CYB5R1, CYB5R3, CYFIP2, CYLD,
CYP11B2, CYP1B1, CYP20A1, CYP24A1, CYP2A6, CYP2E1, CYP2F1, CYP2W1, CYP46A1, CYP4F30P, CYP4V2, CYP51A1, CYP8B1, CYRIB, CYSTM1, CYTH2, CYTH3, CYTH4, CYTIP, CYTL1, DAB2IP, DACH1, DACT3, DAD1, DAG1,
DAGLA, DAND5, DAO, DAP, DAPK1, DAPK2, DAPK3, DARS1, DARS2, DAZL, DBF4, DBI, DBNDD1, DBNL, DBP, DBT, DCAF1, DCAF10, DCAF17, DCAF5, DCAF6, DCAKD, DCBLD1, DCLK1, DCLK2,
DCLRE1A, DCLRE1B, DCLRE1C, DCN, DCP1A, DCP1B, DCPH1, DCST1, DCTPP1, DCUN1D4, DCXR, DDA1, DDAH1, DDB1, DDC, DDHD1, DDHD2, DDI2, DDIT3, DDIT4, DDX11, DDX12P, DDX18, DDX19A, DDX23,
DDX24, DDX28, DDX3X, DDX42, DDX47, DDX49, DDX5, DDX50, DDX51, DDX59, DDX6, DEAF1, DEDD2, DEF6, DEFB115, DEFB126, DEGS2, DEK, DENND10, DENND11, DENND1B, DENND2A, DENND2B, DENND2C, DENND2D,
DENND3, DENND4B, DENND5A, DENND6A, DENND6B, DEPDC1B, DEPP1, DEPTOR, DERL1, DERL2, DERL3, DESI1, DESI2, DEXI, DFFA, DFFB, DGAT2, DGKA, DGKG, DGKZ, DGUOK, DHCR24, DHDH, DHH, DHRS13,
DHRS3, DHRS4, DHRS4-AS1, DHRS7B, DHRS9, DHTKD1, DHX34, DHX36, DHX37, DHX57, DHX8, DHX9, DIABLO, DIAPH1, DIAPH2, DIP2A, DIP2C, DIPK1A, DIPK2A, DIRC3, DIS3L, DIS3L2, DISC1, DLAT, DLC1,
DLEC1, DLEU2, DLG4, DLG5, DLGAP1, DLGAP2, DLGAP4, DLGAP5, DLK1, DLL1, DLL4, DLST, DLX2, DMAP1, DMBT1, DMD, DMRT1, DMRTC2, DMTF1, DMTN, DMWD, DMXL1, DNAAF2, DNAAF3, DNAAF9,
DNAH10, DNAH17, DNAH2, DNAI3, DNAI4, DNAI7, DNAJA3, DNAJB1, DNAJB12, DNAJB14, DNAJB6, DNAJB8, DNAJC11, DNAJC16, DNAJC2, DNAJC28, DNAJC5, DNAJC5B, DNAJC5G, DNAJC7, DNAJC9, DNASE1L3, DNHD1, DNLZ, DNM2,
DNM3, DNMBP, DNMT1, DNMT3A, DNTT, DNTTIP2, DOCK10, DOCK11, DOCK4, DOCK5, DOCK6, DOCK8, DOHH, DOK1, DOK2, DOK5, DOLK, DOP1B, DPAGT1, DPEP2, DPF1, DPH2, DPM1, DPM2, DPP8,
DPY19L3, DPY19L4, DPYSL2, DR1, DRAXIN, DRC10, DRC2, DRC4, DRC5, DRC7, DRC8, DRD1, DRD4, DRGX, DROSHA, DSC1, DSCAML1, DSCC1, DSTN, DSTYK, DTD1, DTD2, DTHD1, DTNA, DTNB,
DTWD2, DTX2, DTX2P1-UPK3BP1-PMS2P11, DTYMK, DUS1L, DUS2, DUS3L, DUSP1, DUSP10, DUSP12, DUSP14, DUSP19, DUSP2, DUSP22, DUSP23, DUSP28, DUSP3, DUSP4, DUSP5, DUSP6, DUSP9, DUT, DVL2, DVL3, DYM,
DYNC1H1, DYNC1I2, DYNC1LI2, DYNC2H1, DYNC2LI1, DYNLL1, DYNLRB2, DYNLT1, DYNLT2, DYNLT2B, DYNLT4, DYRK1A, DYRK1B, DYRK2, DYRK3, DYSF, E2F2, E2F4, E2F7, E2F8, E4F1, EAF1, EARS2, EBAG9, ECE1,
ECE2, ECI1, ECI2, ECSCR, EDC4, EDEM1, EDEM3, EDN3, EDRF1, EEA1, EED, EEF1A1, EEF1AKMT1, EEF1AKMT2, EEF1B2, EEF2KMT, EEFSEC, EEIG2, EEPD1, EFCAB11, EFCAB13, EFCAB7, EFCC1, EFEMP1, EFHC1,
EFHC2, EFHD1, EFL1, EFNA1, EFNA3, EFNA5, EFNB2, EFNB3, EFR3A, EGFL7, EGFR, EGLN1, EGLN2, EGLN3, EGR1, EGR2, EGR3, EHBP1, EHBP1L1, EHD1, EHD2, EHD3, EHMT2, EI24, EID2,
EIF1, EIF1AX, EIF1B, EIF2AK1, EIF2AK4, EIF2B2, EIF2B4, EIF2B5, EIF2S3, EIF3A, EIF3B, EIF3F, EIF3J, EIF4A1, EIF4B, EIF4E, EIF4E2, EIF4EBP1, EIF4ENIF1, EIF4H, EIF5A, EIF6, ELANE, ELAVL2, ELAVL3,
ELF1, ELF2, ELF3, ELF4, ELK1, ELK3, ELK4, ELL, ELL2, ELL3, ELMO1, ELMOD2, ELOB, ELOVL1, ELOVL5, ELOVL6, ELP1, ELP2, ELP3, ELP5, ELP6, EMB, EMC8, EMD, EME2,
EMID1, EMILIN1, EML1, EML2, EML3, EML6, EMP3, EN1, ENDOD1, ENDOG, ENGASE, ENKUR, ENO1, ENOSF1, ENOX1, ENOX2, ENPP6, ENPP7, ENTHD1, ENTPD5, ENTR1, ENTREP3, ENY2, EP300, EPB41L4A-AS1,
EPB41L5, EPC1, EPC2, EPCAM, EPCIP, EPDR1, EPHA1, EPHA2, EPHA4, EPHA8, EPHB2, EPHB4, EPM2A, EPN2, EPOP, EPOR, EPRS1, EPS15, EPS15L1, EPS8L2, ERAP1, ERBIN, ERC1, ERCC1, ERCC3,
ERCC5, ERCC6L2, ERCC6L2-AS1, ERF, ERG, ERGIC1, ERH, ERI1, ERICH5, ERLEC1, ERLIN1, ERLIN2, ERMARD, ERMN, ERN1, ERO1A, ERP44, ERRFI1, ESAM, ESCO1, ESPN, ESPNP, ESR1, ESR2, ESRP2,
ESYT1, ESYT2, ETF1, ETFDH, ETFRF1, ETNK1, ETS1, ETS2, ETV1, ETV3, ETV5, ETV6, EVI2A, EVI2B, EVI5, EVI5L, EVL, EWSR1, EXD2, EXD3, EXOC1, EXOC2, EXOC3L1, EXOC3L4, EXOC4,
EXOC6B, EXOC7, EXOSC2, EXOSC5, EXOSC7, EXOSC9, EXPH5, EYA2, EYA3, EZH1, EZH2, EZR, F10, F11R, F2R, F2RL2, F2RL3, F8A1, FA2H, FAAP20, FABP4, FABP5P3, FABP6, FADD, FADS1,
FADS2, FAF2, FAH, FAIM2, FAM107A, FAM107B, FAM111A, FAM117A, FAM120B, FAM124A, FAM131A, FAM131C, FAM133B, FAM135A, FAM13B, FAM13C, FAM149A, FAM156B, FAM161A, FAM162A, FAM163B, FAM168A, FAM168B, FAM169A, FAM174C,
FAM184A, FAM187B, FAM193A, FAM199X, FAM204A, FAM20B, FAM20C, FAM216A, FAM219A, FAM222A, FAM234B, FAM241A, FAM32A, FAM3A, FAM3C, FAM53A, FAM53B, FAM53C, FAM78A, FAM81A, FAM81B, FAM89B, FAM8A1, FAM9C, FAN1,
FANCA, FANCC, FANCG, FANCI, FANCM, FAP, FAR1, FAR2, FARS2, FASLG, FASTKD1, FASTKD4, FAT2, FAU, FBF1, FBH1, FBL, FBRS, FBRSL1, FBXL13, FBXL14, FBXL15, FBXL17, FBXL19-AS1, FBXL2,
FBXL22, FBXL3, FBXL5, FBXL9P, FBXO11, FBXO15, FBXO16, FBXO17, FBXO2, FBXO24, FBXO31, FBXO32, FBXO33, FBXO34, FBXO38, FBXO4, FBXO45, FBXO6, FBXO8, FBXO9, FBXW10, FBXW11, FBXW4, FBXW5, FBXW7,
FBXW8, FCER1G, FCGR2A, FCGRT, FCHSD2, FCN1, FCN3, FCRL1, FCRL4, FCRL6, FCRLB, FDFT1, FDXR, FECH, FEM1A, FER, FER1L6, FERRY3, FEV, FEZ1, FFAR2, FGD2, FGD4, FGD5, FGD6,
FGF13, FGF18, FGF5, FGF6, FGF8, FGF9, FGFBP3, FGFR1, FGGY, FGR, FHIP1B, FHIT, FHL2, FHL3, FHOD1, FIBCD1, FIBP, FILIP1, FIP1L1, FIS1, FITM2, FKBP1A, FKBP1B, FKBP2, FKBP3,
FKBP5, FLCN, FLI1, FLJ13224, FLJ32955, FLJ36777, FLJ37201, FLJ44313, FLJ45079, FLNB, FLOT1, FLOT2, FLT1, FLT3LG, FLYWCH1, FLYWCH2, FMC1, FMNL1, FMNL3, FN3K, FNBP1, FNBP1L, FNDC3A, FNDC3B, FNIP1,
FNIP2, FNTA, FOCAD, FOS, FOSB, FOSL1, FOSL2, FOXB2, FOXD3, FOXF2, FOXI1, FOXJ1, FOXJ3, FOXK1, FOXK2, FOXL2, FOXM1, FOXN2, FOXN3, FOXO3, FOXO4, FOXP2, FOXP4, FOXRED2, FOXS1,
FPR3, FRAT1, FRAT2, FREM1, FRMD3, FRMD4A, FRMD8, FRMPD2, FRRS1, FRY, FSAF1, FSCN1, FSD1L, FST, FSTL3, FSTL4, FSTL5, FTH1, FTL, FTO, FTSJ3, FUBP1, FURIN, FUS, FUT2BP,
FUT4, FUT7, FUT8, FUT9, FXN, FXR1, FXR2, FXYD2, FXYD4, FXYD5, FYB1, FYCO1, FYN, FYTTD1, FZD1, FZD5, FZD6, FZD7, FZD8, G3BP1, GAB3, GABARAPL1, GABBR2, GABPB1, GABPB1-IT1,
GABRA4, GABRG1, GAD1, GAD2, GADD45A, GADD45B, GADD45G, GADL1, GAL3ST2, GALC, GALE, GALK1, GALM, GALNS, GALNT1, GALNT14, GALNT15, GALNT18, GALNT2, GALNT6, GALNT9, GALR1, GALR2, GALR3, GAN,
GANC, GAPDH, GAR1, GARIN1B, GARIN3, GARNL3, GARRE1, GARS1, GAS2L1, GAS2L3, GAS5, GAS7, GASK1A, GATA2, GATAD1, GATAD2A, GATB, GATC, GATD3, GBA2, GBF1, GBX1, GCA, GCFC2, GCHFR,
GCLC, GCLM, GCNT1, GCNT2, GCNT3, GCNT4, GCOM1, GCSAML, GDF15, GDI2, GDPD3, GEMIN4, GEMIN5, GEMIN7, GET3, GET4, GFER, GFI1, GFI1B, GFM2, GFOD1, GFRAL, GFY, GGA1, GGCT,
GGH, GGNBP2, GGPS1, GGT1, GGT3P, GGTA1P, GHDC, GHITM, GHR, GHSR, GID8, GIGYF2, GIMAP6, GINS3, GIPR, GIT1, GJA1, GJA4, GJB2, GJD3, GK5, GKN2, GLB1L, GLCCI1, GLDC,
GLE1, GLG1, GLI1, GLI3, GLIPR1, GLIPR2, GLIS1, GLOD4, GLRX, GLRX3, GLRX5, GLS, GLT8D1, GLT8D2, GLTPD2, GLUD1, GLUL, GM2A, GMCL1, GMDS, GMEB1, GMEB2, GMFG, GMIP, GMNN,
GMPR, GMPR2, GNA11, GNA12, GNA15, GNAI1, GNAI2, GNAL, GNAQ, GNAS, GNAS-AS1, GNAZ, GNB1, GNB2, GNB3, GNB5, GNG12, GNG4, GNG5, GNG7, GNG8, GNL1, GNL2, GNL3, GNLY,
GNPAT, GNPDA1, GNPNAT1, GNPTG, GNRH2, GNRHR2, GOLGA1, GOLGA2, GOLGA3, GOLGA5, GOLGA7, GOLGA7B, GOLGA8B, GOLGB1, GOLIM4, GOLM1, GOLPH3, GOPC, GORASP2, GP1BA, GP1BB, GP6, GP9, GPA33, GPAA1,
GPALPP1, GPAM, GPANK1, GPAT2, GPAT3, GPAT4, GPATCH2L, GPATCH8, GPBP1, GPC5, GPC6, GPD1L, GPD2, GPHN, GPIHBP1, GPKOW, GPN1, GPN3, GPR12, GPR132, GPR135, GPR137B, GPR143, GPR148, GPR15LG

Set: RUNX1
runt-related transcription factor 1. Core binding factor (CBF) is a heterodimeric transcription factor that binds to the core element of many enhancers and promoters. The protein encoded by this gene represents the alpha subunit of CBF and is thought to be involved in the development of normal hematopoiesis. Chromosomal translocations involving this gene are well-documented and have been associated with several types of leukemia. Three transcript variants encoding different isoforms have been found for this gene. [provided by RefSeq, Jul 2008] (NCBI Entrez Gene Database, 861)
Link: http://www.ncbi.nlm.nih.gov/gene/861
